# GSK2286096

Organism: Homo sapiens
Source: Probes & Drugs

Targets (6):
- AURKA (aurora kinase A): biochemical pActivity 5.9
- AURKB (aurora kinase B): inhibitor; biochemical pActivity 6.98
- IKBKE (inhibitor of nuclear factor kappa B kinase subunit epsilon): inhibitor; biochemical pActivity 7.1
- PDPK1 (3-phosphoinositide dependent protein kinase 1): biochemical pActivity 7.3
- PIK3C3 (phosphatidylinositol 3-kinase catalytic subunit type 3): inhibitor; biochemical pActivity 6.01
- TBK1 (TANK binding kinase 1): inhibitor; biochemical pActivity 6.89
